Organism: Homo sapiens
Source: Enrichr library Elsevier Pathway Collection
Set type: genes taking part in a curated pathway
Resource: http://www.transgene.ru/disease-pathways/

Genes (43):
ARRB1 ROCK1 WNT4 VANGL2 WNT11 PRICKLE1 JUN RHOA MAPK10 MAP2K4 INVS DAAM1 FZD5 BTRC LEF1 LRP6 WNT9B MAP3K1 MAP2K7 DVL3 LRP5 PKD2 APC FZD4 DVL1
MAP3K11 MAPK9 DVL2 CSNK1A1 ROCK2 PKHD1 FRAT1 CTNNB1 WNT5A PKD1 GSK3B AXIN1 RAC1 MAPK8 FZD6 FOS FZD3 CSNK1E

Set: WNT Signaling in Cystic Kidney Disease
